Organism: Mus musculus
Source: CellMarker 2.0
Tissue: Colon
Condition: Colon Cancer

Marker genes (5):
- Col5a1 (collagen, type V, alpha 1): experiment (PMID 34417435)
- Bgn (biglycan): experiment (PMID 34417435)
- Fstl1 (follistatin-like 1): experiment (PMID 34417435)
- Col1a1 (collagen, type I, alpha 1): experiment (PMID 34417435)
- Col3a1 (collagen, type III, alpha 1): experiment (PMID 34417435)

Cell type: Cancer-associated fibroblast, Colon, Colon Cancer
Papers: BCL9 regulates CD226 and CD96 checkpoints in CD8 T cells to improve PD-1 response in cancer +. Signal transduction and targeted therapy 2021 (PMID 34417435)
